microRNA: hsa-miR-3184-3p
Species: Homo sapiens
Database: DIANA-TarBase v9

Targets supported by PAR-CLIP (1286):
UBAP2L, SLC25A25, CALU, ATXN2L, CDC123, GPATCH11, YIPF2, FAM89B, CCDC86, MYC, ANKRD46, SMARCB1, PDIA3, MDN1, DGAT2, ELOVL6, GNS, KMT2D, H2AZ2, AHNAK, SLC44A2, IPO5, S100A11, SEM1, S100A4,
LTBP3, MTMR12, MATK, LENG8, TFRC, LPGAT1, CCDC43, MTMR3, SETD5, MPRIP, HCFC1, PUS7, FHOD3, ATP2B1, SF3B6, ALDH3A2, SLC7A5, POU2F1, SLC39A14, KDM2A, ZKSCAN1, SAMD1, RBM12B, WDR26, SERINC3,
DCPS, EDC3, RNF114, PLTP, MAP4, MGARP, RALGAPB, CCDC6, ERCC6L2, PRKAG1, LRRC42, GSTO2, CNOT6, GNA12, DAZAP1, EIF2S2, ICMT, CALR, WBP11, CCNI, AP2M1, MPV17L2, NET1, YBX1, RNASEH1,
CSDE1, RBM4, CALD1, SGTA, ASPH, RNF139, WAC, PDE12, PTPRK, PXMP4, IRF2BPL, ERH, PRPF8, PHF3, SCD, SMC4, DNAAF5, SLC6A8, NACA, IFRD2, DAP, PCGF3, MPHOSPH9, ARHGEF25, ANKRD11,
EIF2AK3, GOLPH3, DDR1, ATP2B4, DHX30, TAF6, PPP2R5A, NUP188, CLIC3, TMEM94, RPL34, NUDT21, GLG1, GORAB, ZMYM2, CEP97, LMNB1, CTNNA1, RETREG2, MAP1B, SLC3A2, SKA1, BTBD7, RSL1D1, ELOA,
SLC7A1, ILK, URB1, IMPDH2, TXNL4A, TXNDC12, SPTAN1, MET, NUTF2, WDFY3, CNPPD1, GTF3C5, SEC11A, ARNT, HCCS, PSMA4, EIF4G2, NDUFS3, EXOSC4, C5orf46, ACBD3, MED1, KIRREL1, UBE4A, ESPL1,
NUFIP2, ASCC3, QSOX2, RALGDS, RTL8C, NKX3-1, ESRP2, ENSG00000254692, ACACA, LAMA3, IDH1, ASXL2, CEP170B, CDC25B, RANGAP1, EPS15, EIF3M, DLGAP4, EPRS1, UBE2Z, DCK, SUCO, MYL6, NCAPG, IQCE,
SERTAD3, LRP12, CCT3, EHF, PBRM1, TATDN2, PRMT6, TTI1, VPS4B, SCAF1, ANKRD12, RAB25, HMGB2, CDC42SE1, PTPA, GET4, PPIB, MCM4, CCT8, HIPK2, TM9SF3, NKAPD1, MAP4K5, MTCH2, RAB11FIP4,
TAOK1, BIRC5, WIPF2, PRKCA, LASP1, CCAR2, DDX3X, CAB39, EIF3G, PSMD4, GBF1, ATP5MF-PTCD1, ELL2, POLQ, TMEM41B, PDIK1L, SP1, SLC25A36, ECI2, MBD4, DNMT3A, MTCL2, TMEM248, DCP2, SLC39A6,
ANXA7, CSE1L, SSBP3, TMEM178B, FBXO45, EXT2, TP53, TMPO, PIP5K1A, ZNF559, SF3B4, RRP7A, PTBP3, MDC1, GOLGB1, ZNF341, BRD8, SEMA3C, SLC16A1, SLC71A1, SCARB2, REV1, VGLL4, ZDHHC9, RBM15,
ENO1, SORT1, IL17RB, APRT, ANKRD40, GRK2, ADSS2, ACLY, TRA2B, SPRTN, HMG20B, GPSM2, EIF2S1, KLHL15, FAF2, PCMT1, SF3B2, ERO1A, ZSWIM8, AP2B1, CCDC9B, RNF38, CFL2, TOP2A, IER3,
MARCHF7, GET3, SPTBN2, ABHD12, SGSM2, ITPA, ERBIN, TAF1, HIPK1, ADGRL2, RNF213, ZNF207, SMG7, EMC6, SETDB1, DNAJC8, LRP5, SRSF7, SNRPC, MTHFD2, NT5C3B, H1-3, TMEM200B, MXD1, SRRM2,
MAP3K9, MYH9, HUWE1, AOC2, LMNA, NR1D2, MDH2, UBE3A, NIPBL, SND1, B4GALT5, CDK12, CPSF1, UBA3, RBM23, PSMD3, SPSB3, SLC44A4, SLCO4A1, GOLGA4, SRP14, SGSH, HIF1AN, LAMTOR2, CIT,
INTS3, USP1, ATMIN, USP10, CPSF6, JUN, ERMAP, PLAGL2, TMEM59, KDM2B, CLDN7, TMED10, CCT5, YWHAH, TMEM265, SKIC2, SLC27A4, EFNA4, SSH1, CCNL1, HMGXB4, PPP6R3, ZFP91, RLIM, NSD1,
LMTK2, SAR1B, ZNF609, SART1, TARDBP, BRD2, KPNB1, MRPS23, DCHS1, RAD1, CKAP4, JUP, UCK2, CMTM7, ARRB2, WDR33, CLN8, RANBP6, ERLIN1, UQCRC2, PAF1, CLIP1, KIF5B, TMEM134, AKAP17A,
PPP2CB, RBM3, THBS1, RETREG3, MRPS2, GOSR1, FUBP3, PYCR3, YKT6, ZBTB7B, FOSL2, MMS22L, NFE2L1, CYP51A1, NPDC1, SLTM, SEC24D, TUBE1, TUBA1B, ARHGEF5, PHC2, NUP62, P4HA2, DST, SPCS2,
SMARCC2, ZC3H13, DUS3L, FARSA, AMOTL1, IRAK1, YWHAE, DHX36, NFIX, MLLT1, NUP98, NHSL3, ATP1A1, PPP1CA, PRPF3, PLAUR, MCL1, ACTG1, STK35, EPAS1, ATF4, PABPC1, THRAP3, WARS1, CHST15,
CCP110, ARFGEF2, ZNF506, MSH6, RAD21, MEGF8, HSPG2, HSPA13, AKAP1, POLR1A, FGFR1OP2, ZSCAN16, ORMDL1, CIP2A, CKS2, ATP5F1B, RFWD3, SF3B1, KMT2C, CDK2, ERGIC2, SCAF4, ITGA5, VEGFA, CHMP1A,
GANAB, MDM2, SMOX, TRIM37, BCOR, NCBP2, WDR55, ATP8B2, SEC61A1, SIRT7, YWHAB, ILF3, LARP1, MEPCE, BRI3BP, CDKN1B, RTCB, DNM2, TRIP12, NPC1, IRF2BP2, BAHCC1, TMEM167B, BICRA, HSPD1,
AMD1, NDUFB5, MANF, GADD45B, ULK3, SH3GL1, PIGK, RBM26, LRP6, STK32C, LAMP1, ENSA, CNN2, XRCC5, MATR3, GNB1, BBX, FHIP2A, ZER1, ZNF268, KIF1C, FLNB, SLC38A2, PGM2, NECTIN2,
LPCAT1, COPB1, PRPF38A, EIF1AD, ZFYVE26, SEC24C, NCOR1, APH1A, HSP90B1, CXADR, DOCK10, AP5B1, ETS2, TXN, VDAC3, SH3GLB1, HDLBP, CYB5D1, PRRC2C, PRKDC, IGSF9, CUL9, TUBGCP3, RAB4A, FBXO42,
PPRC1, CX3CL1, SRSF5, ENTPD4, ASF1B, WTAP, DTL, CD164, RBM48, CD82, JAG1, ALDH18A1, MYBL2, ZFX, XPO7, SUPT16H, H2AC21, SRPRB, SON, FZD1, CCNB1, CNOT7, PABIR2, SLIRP, AMOTL2,
H1-2, TRIM8, MEF2D, PEG10, AOC3, COPS7B, IPO9, FASTKD5, AAGAB, HYOU1, FCHO2, NDUFB6, DVL1, C22orf46P, TMEM127, SETX, NRP1, R3HDM4, AXL, ABHD2, AP3D1, KCMF1, RALBP1, STRN3, SNF8,
UMPS, MSMO1, TMEM39A, SEC23B, STK40, PSMD2, REEP4, ATP1B1, INSIG1, AP1M2, SMIM15, P4HB, ANP32B, EEF1A1, TSTD2, NIPSNAP1, HAPSTR1, ERCC2, KBTBD6, IFRD1, MYO1B, SMAD5, NOC2L, SLBP, MAP7D1,
PCBP4, BOD1L1, ST3GAL1, CCDC85B, PSEN1, DICER1, ABCB6, RAB11FIP1, PA2G4, NADK, NUSAP1, PPP1R9B, SHMT2, ARL5B, MLX, RRAGD, TBL2, PPIP5K2, CREB3L2, PUM2, NRAS, GTF2H3, IQGAP3, DCAF7, SRSF6,
FLNC, UPP1, PTGES, CNST, NISCH, ATG13, ZNFX1, TFDP1, TAF5L, KAT6A, MCM3, ACAT2, RRM2, RRM1, KANSL3, MAML1, TSEN54, EMSY, GTF3C1, PLEC, DTX4, CTTN, YY1, ACTB, PPP4C,
ZMAT2, SNX8, GRPEL2, BAZ1B, NCOA2, PPP2R3A, KIFC1, AAMP, NPLOC4, PCNX3, POM121C, NIBAN2, PGD, KANSL1, EIF4G1, DLG3, STRAP, RAB15, NUP153, HNRNPA0, UTP20, MAD2L1BP, ZNF644, ARHGAP5, STARD7,
SUN2, LMNB2, YOD1, LSR, RBM25, PCF11, RAB11A, CD99L2, EFNA3, RGS2, RPS19BP1, MAPK6, LRFN4, KMT2E, F2RL1, GTF2A2, NRBP1, NEMP1, ATR, BCR, GTF3C6, BFAR, KPNA6, SH2B1, FBL,
SDC3, DEK, HNRNPF, SLC11A2, HIVEP2, BCL9, TMX3, UNK, USP31, TCP1, EIF4ENIF1, TPX2, PPM1F, PPP1R15B, SIPA1L1, TAPBP, TEAD1, SOX11, TLN1, FAM120A, MYL12A, CLINT1, KLF3, TCF3, RNF145,
UBE2N, LAMB3, TEAD4, ATP6V1B2, H3-3B, TLNRD1, LOC112694756, EPHA2, WDR73, CLK2, TMEM50A, SMNDC1, MGAT4B, LSM14B, LCOR, CRIM1, PTPRG, CENPV, CASP8AP2, STMN1, TNFRSF21, SELENON, RFC1, PDZD8, TIMP1,
EGR1, FASN, MCM5, TMEM14A, ATXN7L3B, TMEM25, NUCB1, DDI2, DDX5, COQ5, COLEC12, NUCLEOLIN, EPHX1, RPS10-NUDT3, NDUFB8, SOX4, MAGEA12, PIGT, CDKL5, BTG1, RBM12, POLR2A, VPS37B, NCOA5, SERP1,
MTHFD1, TPGS2, PACS2, GRN, CACYBP, URB2, ATXN1L, DIP2B, LIMK2, UQCC2, PHF23, HNRNPA1, CKAP2L, RGMB, SETD1A, TMEM54, BRK1, PRRC2A, AK2, RLF, IPO4, SMAD4, PCBP1, TRRAP, RPL19,
BPNT2, CSPP1, GCN1, RNPEP, PRCC, SLC39A7, SDC1, AAR2, COPA, CSF3, MAP2K4, GAA, BTBD9, RPN1, METTL9, IARS1, SLC4A2, CTNNB1, ZNF721, STIP1, ARHGEF26, ZNF770, CPT2, TICRR, JPT2,
ADAR, C8orf33, CSNK1D, MRPS16, FMR1, KRAS, CHEK1, CHD4, BRPF3, USP21, PAICS, HOXC8, ZNF276, NPEPPS, DGKD, RPL38, OGDH, AP1M1, USP22, ADGRG6, GIGYF1, ATP2A2, DUSP7, ZC3H7B, PRPS1,
MAP2K7, PPP1R14B, HDGF, HR, BLTP2, H1-4, CUL2, FAM219A, FBXO21, PTCD1, DYNC1H1, SYNPO, RBM39, REST, ADAM9, SIN3A, PTGFRN, ALDH1A3, TRAM1, HSPA5, TBC1D14, NDUFV2, H2BC5, CES3, MBTD1,
PPP4R2, CALM1, PITPNM3, NUCKS1, THOC6, MARCKS, VPS39, SFN, AVL9, LTBR, RAB8A, HEXIM1, YWHAG, SHISA5, CANX, HTATSF1, MYO19, FIBP, PHTF2, PARP16, DROSHA, RARS1, BECN1, LRRN1, MYO18A,
RNF144B, FLII, HSP90AB1, CBX7, ESD, DOT1L, SZRD1, NFIC, MCM3AP, TUT1, BTG2, FOXA1, SYVN1, CHTOP, VRK1, STRN4, RDH13, HNRNPM, KDM4A, CNIH1, TPR, WWTR1, EML4, NMRAL1, RPRD1A,
HECTD1, RREB1, GDI2, AIF1L, H2BC3, CYCS, U2AF2, PPAN-P2RY11, HAX1, KANSL2, PSMB5, NACC1, C3orf38, TMCO1, SHOC2, USP46, MKI67, PITHD1, SNX12, CENPF, PRDX1, NAGA, ADGRL1, UBE2D3, BRF2,
FAM20C, CAD, IPO7, DCAF8, UBE2G1, SETD1B, RBM10, POGK, SC5D, FBXW2, PTPN14, ALKBH5, CAMK2G, TRIO, INO80D, RBSN, DESI2, SNX27, SPOP, F11R, BHLHE40, RBM47, TMBIM6, DDOST, TNRC18,
PPP1CB, TMEM63B, SPINDOC, CEP192, PNPLA6, MFAP1, NF2, HSPA8, TMEM184B, MICAL2, SMG5, PABPC4, ATP5MJ, TET3, PTPN11, EIF3A, DDX6, FHIP2B, RELA, DYNLL2, TKT, KPNA2, NDEL1, SLC12A7, H2BC12,
PLSCR3, ADAM10, DDX23, RNF8, SLC25A28, STT3A, CHTF8, ERP29, ASNS, PUM1, SYMPK, EMG1, WIPI2, GGA3, RPL35A, COPS3, IQGAP1, PHF13, RPAP2, CLTC, ELAVL1, ACO2, PSMC3, UBQLN4, ZNF776,
TM2D3, CGN, CUX1, TCF19, ARHGAP33, HSP90AA1, ANKFY1, VDAC1, WASF2, SCAP, GSK3B, CDC50A, DDX17, ACTN4, MCRIP2, CELSR3, ZFP36L1, RCN2, SERBP1, CHSY1, SRPK2, MLEC, ANKRD10, BCL9L, CYTH3,
ILF2, CREBZF, BCL7A, FOXJ3, TSC22D1, ARHGEF39, TRIM28, ZYX, MCM2, GINS4, TNRC6B, PTPMT1, SEMA3F, ITGA3, POGZ, ARID1A, LMBRD1, ARHGEF2, CIAO2A, RAB5B, ZNF777, ZC3H4, EXTL3, GTF3C4, PANK4,
PPP3R1, PARP1, ZNF518A, NSD2, CHMP2B, PDAP1, WDR83OS, SYNE2, ZMYM4, NDUFB11, ETV3, DNAH1, ENSG00000282988, MICAL3, SNRNP200, PIF1, DIS3, GNA11, BDH1, PTBP1, YRDC, DLG5, SUGP2, SDC4, EGFR,
UBN1, ZDHHC8, EPM2AIP1, DLST, SESN3, BMERB1, SLC38A1, ATG4B, EIF5A, SCRIB, KLF6, SPAG5, EPN1, KIF4A, RBFOX2, TGM2, SPIN1, RBM5, REXO1, RINT1, GPANK1, ENSG00000286268, EIF2AK2, MED13, CCNG1,
DSP, ANP32E, LUZP1, UQCRB, ANKRD17, PRR12, IL20, TRAPPC14, MARK4, PRSS23, RNF40, PRUNE2, TIMM8A, PTDSS1, COX20, TLE3, HDAC7, GRB2, RAB10, NECTIN1, PNMA1, RAB3GAP2, GOLPH3L, USP38, MAP3K11,
TRIB1, ATF7, ARRDC3, ADNP, SNRPD1, EFHD2, TSFM, ARPP19, ZNRF3, RNF167, BICDL1, COX14, DPYSL2, LSS, CLK3, KMT2B, TUFM, SEC16A, PNPO, EIF3B, MRPL44, TAB1, BTF3, CEP164, SF1,
CBL, TNFRSF10B, TRMT2A, KHSRP, FAM171B, H4C3, UCHL1, VCP, JMJD8, LRRC8E, ZBTB41, PPP1CC, NAA15, UHMK1, TPRG1L, DHX8, MTPN, AKR7A2, UBTF, CEP250, PCDHB8, MDK, GINS3, TRIAP1, MTERF3,
SEMA4B, GSPT1, DCAF12, CLDND1, TMCO6, TARS1, VPS29, DLL3, NAA38, TRIR, CRTC2, TNFRSF1A, RAPH1, SMC3, ARL6IP5, AFG3L2, CS, FDPS, SRPRA, PDIA4, CCNK, UQCRQ, ALAS1, PGM1, DCP1A,
ZBTB10, NCSTN, DNAJC16, ABHD17B, PSMD11, UBE3C, CBFA2T2, NME1, RHOBTB2, CABIN1, ZNF263, KMT2A, STX4, HNRNPA2B1, NFKBIA, PBK, EEF2, SRCAP, CIC, FOXRED2, PSMA2, ZSWIM9, ZNF473, LHFPL2, EBF1,
CNOT12, CDK6, FLNA, SHC1, POLR2F, TXNIP, HELLS, TRIM36, IMPDH1, STAT5B, ANXA6, EXOC5, FN1, RPS6, SSR2, PURB, TNRC6A, PRKAR1A, CCDC47, FBXO5, SCP2, FIGNL1, DDIT4, KNTC1, ATXN1,
NDC1, SHCBP1, PITPNB, GORASP1, EIF4A2, XYLT2, KCTD2, BUB3, DSG2, SDHB, PPP2CA
